microRNA set: CLCC1
Species: Homo sapiens
Database: miEAA, miRTarBase mature

microRNAs (76):
hsa-miR-890, hsa-miR-5197-5p, hsa-miR-615-3p, hsa-miR-181b-5p, hsa-miR-3192-5p, hsa-miR-455-3p, hsa-miR-4684-5p, hsa-miR-6780a-5p, hsa-miR-7160-5p, hsa-miR-6799-5p, hsa-miR-6880-5p, hsa-miR-6499-3p, hsa-miR-3658, hsa-miR-3689b-3p, hsa-miR-4537, hsa-miR-7856-5p, hsa-miR-4786-5p, hsa-miR-4307, hsa-miR-7851-3p, hsa-miR-4768-3p, hsa-miR-3672, hsa-miR-30b-5p, hsa-miR-649, hsa-miR-7106-5p, hsa-miR-6849-3p,
hsa-miR-6516-5p, hsa-miR-149-3p, hsa-miR-6864-3p, hsa-miR-6788-5p, hsa-miR-323a-3p, hsa-miR-6883-5p, hsa-miR-665, hsa-miR-6771-3p, hsa-miR-6893-5p, hsa-miR-769-5p, hsa-miR-3190-5p, hsa-miR-377-5p, hsa-miR-30c-5p, hsa-miR-548s, hsa-miR-3929, hsa-miR-3614-5p, hsa-miR-30e-5p, hsa-miR-3689c, hsa-miR-30b-3p, hsa-miR-15a-5p, hsa-miR-5690, hsa-miR-33a-3p, hsa-miR-181a-5p, hsa-miR-6884-5p, hsa-miR-490-3p,
hsa-miR-30c-1-3p, hsa-miR-6500-3p, hsa-miR-6128, hsa-miR-30d-5p, hsa-miR-3926, hsa-miR-6808-5p, hsa-miR-4293, hsa-miR-181d-5p, hsa-miR-6779-5p, hsa-miR-940, hsa-miR-3675-3p, hsa-miR-5186, hsa-miR-508-3p, hsa-miR-619-3p, hsa-miR-181c-5p, hsa-miR-6785-5p, hsa-miR-485-5p, hsa-miR-887-5p, hsa-miR-1273h-5p, hsa-miR-4478, hsa-miR-3689a-3p, hsa-miR-4728-5p, hsa-miR-30a-5p, hsa-miR-6086, hsa-miR-34b-3p,
hsa-miR-30c-2-3p
